GO term: histone H3K9 acetyltransferase activity
Species: Candida albicans SC5314
Database: Gene Ontology annotations
Description: Catalysis of the reaction: acetyl-CoA + histone H3 L-lysine (position 9) = CoA + histone H3 N6-acetyl-L-lysine (position 9).
Identifier: GO:0043992
Synonyms: histone acetylase activity (H3-K9 specific); histone acetyltransferase activity (H3-K9 specific); histone H3-K9 acetyltransferase activity; histone lysine N-acetyltransferase activity (H3-K9 specific)
Parent terms: is a histone H3 acetyltransferase activity
Aspect: molecular function
Evidence codes: IEA electronic annotation

Genes annotated directly (1):
- GCN5 (histone acetyltransferase): enables, IEA
